# Signaling by FGFR1 in disease

Organism: Homo sapiens
Source: Harmonizome dataset Reactome Pathways 2024
Set type: pathway
Association: protein-pathway associations from curated pathways
Measurement: association by literature curation

Genes (38):
FGF8, FGF9, GRB2, GAB1, ERLIN2, FGF17, KRAS, FGF1, LRRFIP1, FGFR1, STAT1, ZMYM2, STAT5A, TRIM24, HRAS, FGFR1OP2, CUX1, NRAS, CPSF6, GAB2, FGF2, FGF6, FGF4, BAG4, PLCG1,
STAT3, BCR, FGF20, SOS1, FGF5, CNTRL, FGF23, FRS2, PIK3CA, PIK3R1, MYO18A, STAT5B, CEP43

Link: https://reactome.org/PathwayBrowser/#/R-HSA-5655302
